# normal protein neddylation

Organism: Schizosaccharomyces pombe
Source: PomBase single-locus phenotype annotations

A cellular process phenotype observed in the vegetative growth phase of the life cycle in which the neddylation of one or more specific proteins, or of specific protein sites, is normal (i.e. indistinguishable from wild type).

Genes whose perturbation gives this phenotype (2):
- uch1 (ubiquitin hydrolase Uch1): uch1delta (deletion, Western blot assay) PMID:23496905
- uch2 (ubiquitin hydrolase Uch2): uch2delta (deletion, Western blot assay) PMID:23496905

Identifier: FYPO:0005818
Synonyms: normal protein neddylation during vegetative growth; normal protein/peptide neddylation
Parent terms: is a normal protein modification during vegetative growth
